Relations of Homo sapiens HNRNPAB in MSigDB transcription factor motif sets, through Pathway Commons

HNRNPAB has its expression controlled by ATF4; CREB1; HNF4A; LEF1; SP1.